Auditory Processing Disorder
Homo sapiens, Enrichr library GeDiPNet 2023

Set type: genes associated with a disease
Resource: http://gedipnet.bicnirrh.res.in/

Genes (13):
CNTNAP2, GRIN2A, NRXN1, SHANK3, DPYD, FOXP2, SETBP1, KCNA2, PTEN, VSX1, BCL11A, CHRNA7, ERF
